Organism: Homo sapiens
Source: Human Phenotype Ontology gene annotations

Genes with this phenotype in their diseases (22):
- SCN5A (sodium voltage-gated channel alpha subunit 5): sudden infant death syndrome (OMIM:272120); progressive familial heart block, type 1A (OMIM:113900)
- TECRL (trans-2,3-enoyl-CoA reductase like): catecholaminergic polymorphic ventricular tachycardia 3 (OMIM:614021)
- TSPYL1 (TSPY like 1): sudden infant death-dysgenesis of the testes syndrome (OMIM:608800)
- EYA4 (EYA transcriptional coactivator and phosphatase 4): dilated cardiomyopathy 1J (OMIM:605362)
- MLXIPL (MLX interacting protein like): Williams-Beuren syndrome (OMIM:194050, very rare)
- MYLK (myosin light chain kinase): aortic aneurysm, familial thoracic 7 (OMIM:613780, 1/17)
- CAV3 (caveolin 3): hypertrophic cardiomyopathy 1 (OMIM:192600)
- JUP (junction plakoglobin): Naxos disease (OMIM:601214)
- SOST (sclerostin): sclerosteosis 1 (OMIM:269500)
- MYH7 (myosin heavy chain 7): hypertrophic cardiomyopathy 1 (OMIM:192600)
- MYH6 (myosin heavy chain 6): hypertrophic cardiomyopathy 1 (OMIM:192600)
- CACNA1C (calcium voltage-gated channel subunit alpha1 C): Timothy syndrome (OMIM:601005)
- GYS1 (glycogen synthase 1): glycogen storage disease due to muscle and heart glycogen synthase deficiency (OMIM:611556, 1/1)
- SMAD3 (SMAD family member 3): aneurysm-osteoarthritis syndrome (OMIM:613795, 16/57)
- CALM1 (calmodulin 1): long QT syndrome 14 (OMIM:616247)
- CASQ2 (calsequestrin 2): catecholaminergic polymorphic ventricular tachycardia 2 (OMIM:611938)
- DST (dystonin): congenital myopathy 29 (OMIM:621510, 1/14)
- HADHA (hydroxyacyl-CoA dehydrogenase trifunctional multienzyme complex subunit alpha): long chain 3-hydroxyacyl-CoA dehydrogenase deficiency (OMIM:609016)
- ELN (elastin): Williams-Beuren syndrome (OMIM:194050, very rare)
- TAFAZZIN (tafazzin, phospholipid-lysophospholipid transacylase): Barth syndrome (ORPHA:111, occasional)
- HRAS (HRas proto-oncogene, GTPase): Costello syndrome (OMIM:218040)
- LGI1 (leucine rich glioma inactivated 1): developmental and epileptic encephalopathy 121 (OMIM:621475, 1/1)

Further genes annotated to more specific terms (102):
ABCA12, ABCC6, ABCG5, ABCG8, ACAD9, ACADVL, AGK, AKT1, ALG10B, ANK2, APOB, BAZ1B, BUD23, CACNA2D1, CLCF1, CLIP2, CPLX1, CPT1A, CRLF1, CSRP3, DES, DNAJC19, DNAJC30, DPP6, DSC2,
DSG2, DSP, DTNA, EIF4H, EMD, ENPP1, FHL1, FHOD3, FIG4, FKBP6, FLNC, GNAI2, GPD1L, GTF2I, GTF2IRD1, GTF2IRD2, GUF1, HLA-B, HLA-DRB1, IKZF1, JKAMP, KCNE1, KCNE2, KCNH2, KCNJ2,
KCNQ1, KLHL24, LDB3, LDLR, LDLRAP1, LEMD2, LIMK1, LMNA, LRP6, METTL27, MYBPC3, MYL2, MYL3, MYOZ2, NCF1, NKX2-5, NUP155, P4HA2, PCSK9, PGM1, PKP2, PPA2, PRKAG2, PTPN22, RBM20,
RFC2, RRAGD, RYR2, SCN1A, SCN4B, SGCD, SHQ1, SLC32A1, SLC4A3, STX1A, SYNE1, SYNE2, TBC1D24, TBL2, TGFB3, TMEM270, TMEM43, TNNC1, TNNI3, TNNT2, TPM1, TRDN, TTN, UBR7, VPS37D,
WAS, WWOX

Phenotype: Sudden death
Rapid and unexpected death.
Identifier: HP:0001699
Parent terms: is a Constitutional symptom
Child terms with annotated genes: Sudden cardiac death (101); Sudden unexpected death in epilepsy (10)
